Organism: Danio rerio
Source: ZFIN single-gene phenotypes, by affected structure or process
Aspect: zebrafish anatomy

Genes whose perturbation gives this phenotype (10):
- septin15 (septin 15): (dilated) WT + MO1-septin15 ZDB-PUB-140410-21
- tmem234 (transmembrane protein 234): (dilated) ki1Tg + MO1-tmem234 ZDB-PUB-150918-11
- tmem63c (transmembrane protein 63C): (increased width) li1Tg + CRISPR1-tmem63c ZDB-PUB-190323-8
- usp40 (ubiquitin specific peptidase 40): (dilated) WT + MO2-usp40 ZDB-PUB-170204-11
- kirrel2 (kirre like nephrin family adhesion molecule 2): (increased size) WT + MO4-kirrel3l ZDB-PUB-111122-36
- nup133 (nucleoporin 133): (pronephric podocyte morphology) WT + MO2-nup133 + MO3-nup133 ZDB-PUB-190322-5
- schip1 (schwannomin interacting protein 1): (dilated) WT + MO1-schip1 ZDB-PUB-150326-1
- apol1 (apolipoprotein L1): (increased size) li4Tg + MO4-apol1 ZDB-PUB-160504-7; (increased size) AB + MO3-apol1 ZDB-PUB-160504-7; (increased size) li4Tg + MO3-apol1 ZDB-PUB-160504-7; 1 more
- glcci1a (glucocorticoid induced 1a): (distended) AB + MO1-glcci1a ZDB-PUB-111011-29
- vhl (von Hippel-Lindau tumor suppressor): (increased width) vhl<hu2117/hu2117> ZDB-PUB-180119-1; (increased width) vhl<hu2081/hu2081> ZDB-PUB-180119-1; (increased width) vhl<hu2081/+>; vhl<hu2117/+> ZDB-PUB-180119-1

Phenotype: pronephric capsular space
Space between the pronephric glomerulus and the pronephric glomerular capsule.  Renal filtrate collects here then passes into the pronephric tubule.
Identifier: ZFA:0005312
Synonyms: Bowman's space; inter-glomerular space; urinary space
Parent terms: is a anatomical entity; is a anatomical space; part of pronephros
